Gene list: TG(18:2(9Z,12Z)/22:1(13Z)/22:5(4Z,7Z,10Z,13Z,16Z))
Species: Homo sapiens
Database: Harmonizome dataset HMDB Metabolites of Enzymes
Link: http://www.hmdb.ca/metabolites/HMDB52598
Set type: metabolite
Association: protein-metabolite associations by manual literature curation
Measurement: association by literature curation

Genes (34):
- CPT1B (carnitine palmitoyltransferase 1B)
- LPL (lipoprotein lipase)
- CETP (cholesteryl ester transfer protein)
- MOGAT1 (monoacylglycerol O-acyltransferase 1)
- CD36 (CD36 molecule (CD36 blood group))
- PLB1 (phospholipase B1)
- PNLIPRP2 (pancreatic lipase related protein 2 (gene/pseudogene))
- APOA4 (apolipoprotein A4)
- LIPE (lipase E, hormone sensitive type)
- CPT1A (carnitine palmitoyltransferase 1A)
- CES1 (carboxylesterase 1)
- MTTP (microsomal triglyceride transfer protein)
- APOE (apolipoprotein E)
- PNPLA4 (patatin like domain 4, phospholipase and triacylglycerol lipase)
- LIPF (lipase F, gastric type)
- SLC27A1 (solute carrier family 27 member 1)
- MOGAT2 (monoacylglycerol O-acyltransferase 2)
- APOA5 (apolipoprotein A5)
- MOGAT3 (monoacylglycerol O-acyltransferase 3)
- P4HB (prolyl 4-hydroxylase subunit beta)
- APOB (apolipoprotein B)
- LIPA (lipase A, lysosomal acid type)
- DGAT2 (diacylglycerol O-acyltransferase 2)
- PNLIP (pancreatic lipase)
- LIPG (lipase G, endothelial type)
- APOA1 (apolipoprotein A1)
- PNPLA3 (patatin like domain 3, 1-acylglycerol-3-phosphate O-acyltransferase)
- PNLIPRP1 (pancreatic lipase related protein 1)
- CEL (carboxyl ester lipase)
- LIPC (lipase C, hepatic type)
- MGLL (monoglyceride lipase)
- CPT2 (carnitine palmitoyltransferase 2)
- APOC3 (apolipoprotein C3)
- DGAT1 (diacylglycerol O-acyltransferase 1)
